# Short 5Th Finger

Organism: Homo sapiens
Source: Harmonizome dataset DisGeNET Gene-Disease Associations
Set type: disease
Association: gene-disease associations curated from genetic association studies
Measurement: genetic association by data aggregation from genome-wide association and other genetic association studies

Hypoplasia (congenital reduction in size) of the fifth finger, also known as the little finger. (Human Phenotype Ontology, HP_0009237)

Genes (18):
- KDM6A (lysine demethylase 6A)
- SMC3 (structural maintenance of chromosomes 3)
- ZMYND11 (zinc finger MYND-type containing 11)
- CUL7 (cullin 7)
- OBSL1 (obscurin like cytoskeletal adaptor 1)
- MASP1 (MBL associated serine protease 1)
- RAC1 (Rac family small GTPase 1)
- RAP1A (RAP1A, member of RAS oncogene family)
- HDAC8 (histone deacetylase 8)
- KMT2D (lysine methyltransferase 2D)
- RAP1B (RAP1B, member of RAS oncogene family)
- MEIS2 (Meis homeobox 2)
- HOXA13 (homeobox A13)
- GJA1 (gap junction protein alpha 1)
- TBC1D24 (TBC1 domain family member 24)
- FGD1 (FYVE, RhoGEF and PH domain containing 1)
- TRPS1 (transcriptional repressor GATA binding 1)
- PUF60 (poly(U) binding splicing factor 60)

Link: https://www.disgenet.org/browser/0/1/0/C1842878
